positive T cell selection
Gallus gallus, Gene Ontology annotations

The process of sparing immature T cells which react with self-MHC protein complexes with low affinity levels from apoptotic death.

Identifier: GO:0043368
Synonyms: positive T lymphocyte selection; positive T-cell selection; positive T-lymphocyte selection
Parent terms: is a T cell selection
Child terms with annotated genes: CD4-positive or CD8-positive, alpha-beta T cell lineage commitment (5); positive thymic T cell selection (3)
Aspect: biological process
Evidence codes: IEA electronic annotation

Genes annotated directly (1):
- THEMIS (thymocyte selection associated): involved in, IEA

Further genes annotated to more specific terms (7):
SHH, CD3E, CD3D, MTOR, TBX21, TOX, IRF4
